Organism: Homo sapiens
Source: Harmonizome dataset COSMIC Cell Line Gene Mutation Profiles
Set type: cell line
Association: gene-cell line associations by mutation of gene in cell line
Measurement: gene mutation by data aggregation

Genes (1979):
MED13L, ADAMTS3, SLC12A4, HIVEP3, KIAA1549, ARRDC4, KCNH4, KLRK1, PKN1, HSPA1A, DLGAP2, PCDH15, ERN2, MTRF1L, CHL1, PHYHD1, TAFA4, C5, PLA2G4E, PPP1R16B, TAS2R50, MASTL, SACK1H, PICK1, PYGB,
SLCO6A1, KIF4B, FCRL4, TFAP2D, FIGN, THADA, TFAP2B, RBP3, DHTKD1, MATN2, CDK5RAP1, UGT2A1, CDKL3, HEXD, REPIN1, LRTM2, CNOT2, ATOH1, SLC2A14, SLC16A6, PRRC2B, CASZ1, FLNB, ST8SIA6, ARHGEF33,
ARHGAP1, LRFN1, NCF4, NKAIN3, ADGRL2, TNKS, IQCK, VPS53, EPHA2, NAPSA, IGF2R, UNC5CL, TET1, COMMD5, PUS7, TENM1, CLK4, CBFA2T2, AFM, STARD13, AMZ1, FARSA, SDK2, SLC32A1, ECSIT,
ZSCAN12, OTX1, ZSCAN5B, NRDC, PIK3CA, SIGLEC1, TAB1, GALP, DEPDC1, DOCK1, MPST, ANKRD18A, GIT1, ZNF430, UMOD, SRPK1, PITPNM2, S1PR2, CERK, ZNF491, KLHL38, LPO, PTPN2, HECTD3, TNRC6C,
APOC4, FOXM1, PFDN6, KCNQ5, BCOR, ZBTB24, BAAT, CUL4B, ZBTB7C, DCLRE1B, APAF1, VIRMA, GSE1, RBL1, ABI3BP, LARP1B, OR4E2, SUPT20H, MIPOL1, ZSCAN22, USP32, SHPRH, MACF1, TEAD2, MAN1A2,
IFIH1, CAPN15, DYNC1H1, SLC7A5, ACSM1, ADCY1, SLC37A1, RREB1, THSD7B, TNFRSF10C, SLC71A1, PNPLA7, TENM4, OR51D1, SELENOI, XIRP1, SLC26A9, LAMA2, USP6, CCNO, SCAPER, RRP9, DSCAML1, ROR2, DRC11,
LENG8, FRMD5, DHCR7, IL33, WDR91, PUF60, MAB21L3, WDFY4, SMOC2, MICAL2, TMEM62, LAMP1, ZMYND10, PIK3C2B, ACAN, GOLGA8IP, FAT4, ZNF354A, MPDZ, PHKB, NAP1L1, PHETA2, LONRF2, DICER1, CNTNAP5,
PPP3CB, LRFN2, PEX14, FIP1L1, NANS, STAB1, CCDC183, ZNF467, SARDH, CRCP, LMBRD2, PTPN13, TAF10, ABL1, ZFP64, EHD2, LPCAT2, ASPN, SCAI, FANCM, EPPK1, NSMAF, HNRNPA2B1, USP42, FHIP2B,
KRT17, MXI1, ZNF599, CEBPE, PHF20L1, EEF1A2, RAPGEF4, FASTK, TUBA1C, DOCK5, MTCL1, ITGB2, LDHB, ACSL5, EIF3I, TARBP1, SHPK, ABCA8, COL3A1, CUL7, MAPK10, DOCK3, HS3ST4, GRIP1, MYO6,
DUSP15, ZNF99, FBXW10B, CACNG6, RBM28, GIGYF1, FRAS1, PLCD4, NRP2, SMAD4, DLGAP5, RPL9, MCM6, ZNF302, TUT1, ACSS2, DIP2A, KATNIP, ABCA13, DENND4C, MAGEB1, MAPK7, ANKLE1, PPP2R3A, CPNE3,
EIF2B3, MIIP, FCN2, GOLGA6A, FBXO21, TOE1, SYT12, IL17RC, AMIGO3, MTFR2, TMCO2, ZNF100, SPATA31A6, SLC33A1, TMCO4, RHOH, HIVEP1, ATR, DLG3, KCNG4, NFYC, CCDC92, HJV, AMPD1, DSG3,
THYN1, WARS1, AAAS, DCAF15, TNRC6A, AGAP3, STAT2, CCDC138, AHCYL1, AGER, GLI2, CORO1B, SH3BP5, PCDHGA6, FAM178B, NUCB1, IFIT3, TP53TG5, TRPA1, SELP, FOXO3, LY6G6F, TENT5D, COL12A1, TOP2A,
ITGB4, CCDC158, ZNF182, TGFBI, PLA2G4D, EIF4A2, CARD9, OR2Z1, ATG2A, ZNF417, SPAG8, CNOT12, SLC35G2, ADGRB1, TPTE, EMILIN2, IL6ST, PDZRN4, ARHGEF10L, USP16, MYCBPAP, SPEN, SYNE2, MERTK, AGAP5,
BIRC5, TAGAP, SEMA6D, GNAL, PCID2, SEMA4C, RNF10, FAM27C, MAPK8IP3, USP34, DAZAP1, GREM2, USF3, CHST10, VWA2, PCDH10, AIFM3, OTUD7A, OR2T3, MCF2, TRIM24, ZFYVE28, GPR161, SCN4A, REPS2,
LEKR1, AKAP4, FBXO34, RAD21, TMEM86A, MUC17, IPPK, PTPN3, ARID1A, ABCF3, SLC7A11, CDH9, ARHGAP45, CCDC33, FCRL3, MTCH1, METTL1, RELA, HSPG2, ZDHHC2, SYNE1, MDFI, ADD3, PGM1, ACACB,
RSPH1, ALLC, GFM1, TRPM8, HDAC4, OPRM1, HOXC13, MOCOS, PCGF3, CSMD3, AP3B1, SLC30A1, CRAMP1, TSPYL6, PLA2G4A, IRF5, ZFYVE26, ABCB1, HTRA4, PRR5-ARHGAP8, ACLY, BEND4, CNTNAP4, SALL2, INPP5D,
LAX1, TRPV1, MYO5A, DSP, ZBTB2, FSHR, JMJD1C, BBS9, MASP1, FSIP1, CC2D1A, CDHR2, CCDC73, PRKDC, CIITA, ZNF394, SVIL, GMPS, NOTCH1, KARS1, CMYA5, PRICKLE3, TIAM2, RNF122, TNRC18,
FIG4, BMS1, NCR1, ASIC3, SLC45A1, ADAMTS7, SLC24A2, BANP, SEC23A, DTNBP1, MINDY4, TLR3, SUGP1, EPS8L2, APLNR, GANAB, ICE1, SKAP1, DPYSL2, GBP5, CCT6A, WIPF3, ZNF517, TLR7, OR6K6,
RPL22, PKD1, CCDC88C, ADAM33, ENTPD1, KIAA1217, FOXC2, PCSK6, GRN, IGFN1, SLC44A3, RNF40, GTF2F1, OR4K2, CLEC3A, MATK, UNC119, SYN2, PLXNC1, HTR7, SPEG, NIPBL, YEATS2, DVL3, SLC7A3,
ZNF613, ZNF532, NPL, COLEC12, GATA6, POLA2, ADGRE2, DGKB, ARHGEF12, RAPGEF3, WDR74, PLK3, MEOX1, AFF1, KIF13A, CYP27C1, HOXD11, DOCK4, SLC34A2, GLYAT, XPNPEP3, ZFYVE1, CNNM2, PLEKHG2, NR0B2,
BCAN, GIPC3, KCNH2, TAS2R14, HOXA6, ZNF839, TRIM6, CFAP57, ABTB3, BTAF1, DUSP22, RHCG, FGF20, WDR11, CHD3, MARS2, TNFSF10, ANKRD17, GPAT4, HELLS, SLC25A46, TRDN, PRAMEF11, ADGRV1, FTO,
MAK16, SLF2, ZNF592, OR4C11, ZRANB1, WTAP, SUSD6, ZDHHC14, OPLAH, ING3, MLC1, FOSL2, TPM4, HS6ST2, DCLK1, ARHGEF10, CMTR1, GSS, ATP8B1, FAM171A1, AKAP6, TEKTL1, BTN3A2, CASR, SLITRK4,
PKD1L1, ADH7, CMTM1, SAP130, TAF1, PIAS3, METTL15, YES1, CFAP74, CLSTN2, SH3TC2, AP1M2, C1QA, ABCB6, ADRB2, EIF2D, ARID5B, FCGBP, CCNI, KLC3, NPAT, GLYR1, PTGFRN, IDUA, UNC13B,
SOST, TAAR2, COPS5, ASCC3, ZBTB20, FRY, RGS3, ITIH5, FCGR2B, PPP4C, CLPX, PSAP, PLEKHH1, TNR, ALPK3, TTC3, TGS1, FGFBP2, FSTL4, ACSM3, TIAM1, NUP93, GALNT18, DGCR2, KHDRBS3,
RRP8, TLE1, CSMD1, ZNF711, SNTA1, MYLK, ITPKA, ERCC2, SEPTIN10, SSC4D, CPAMD8, PROM1, MRTFA, EXOC4, PALLD, CKAP5, INSIG2, SLC9A2, ZDHHC8, SHROOM4, MAP3K13, ZNF500, RXFP3, POLR3C, COPS4,
TMEM132E, RASA1, OBSCN, DDX43, DMXL1, AGAP6, H2AC17, SLC15A3, PHF2, GLRB, ITGA3, ASCC2, USP4, MGAT5, HRNR, GGN, MPRIP, KPRP, SETDB1, KIAA1614, PDPR, ENTPD4, SYNM, SLC12A1, LCORL,
DMC1, ENOX1, ERICH6B, PDE9A, OR2Y1, RCOR2, NLRP2, MMP28, FRA10AC1, ITGAE, CDH12, GRK4, NTN1, OR52M1, GRIP2, FOXG1, SDK1, RNASEL, CAMSAP2, PCDH17, ARID1B, TLL1, DDOST, TMEM126B, NUP88,
PRDM15, CACNA1E, EPN2, CTNNBL1, USP43, ASAH1, ARHGAP8, CDK18, PLIN4, GNAS, AHCY, RUSC1, TMEM87B, IL12B, TMEM144, POTEI, DRC1, MAPK3, WASHC5, ELOA3P, CCDC180, NFE2L1, RERE, FCHO1, RIPK2,
THSD1, ZNF567, MYO9B, ZHX1, BAG6, MAN2C1, AGRN, SULT2B1, FADS6, SCN10A, DECR2, NUF2, WDR49, TAP1, IP6K2, CCT3, ANP32B, PLPP5, RANBP17, MTUS1, TTC22, CD180, ACSL1, IKBIP, MYH6,
SEMA6C, DHX57, MKRN3, FNDC1, KNDC1, SH2D3C, GALE, ANKIB1, SIK1, NRXN2, MEGF8, RSU1, TMCO5A, PLN, PIKFYVE, PLD6, RNF222, MSH2, MEP1B, KIF18A, ZNF558, FDFT1, ATP2B2, PKIA, CLEC1A,
ZYG11A, ADH5, ITCH, SASS6, CPAP, CLK3, LAMA5, CAB39L, UQCRQ, CEL, COL14A1, ARID4B, SYNJ2, TNN, SLC71A2, POM121L12, DENND3, MUC5B, DST, POLE2, ELAVL3, SLC6A3, LRP1, FBN3, ASB6,
EPS8L3, TSPEAR, SSX6P, NCOA6, CLEC18B, PARP15, ASPM, LOXHD1, TARBP2, CFHR5, GPR27, WNT2B, LARGE2, PRSS33, ZMYND8, RGMB, PKD1L2, LMO7, LMAN2L, PTPRK, RANBP6, PRRG4, ICA1, DEFA6, ZSCAN5DP,
FERMT2, SHANK2, CUL5, XRRA1, ZRSR2P1, NAV3, CNOT1, TK1, DPF3, ZNF10, AKAP5, CFHR2, CPXM2, WDR62, STIMATE, MAP4K5, DNMT3B, PRAMEF1, INHA, ABCC5, A4GNT, COBL, IBTK, LDHAL6B, FXR2,
TESK1, UXS1, DCUN1D1, CNTN5, IQCE, ARHGAP20, MPZ, ROS1, GALNT7, SNAP91, ATG5, NCKAP1L, AADACL2, HYAL4, FGA, CCDC74B, OR8B4, MAML3, CEP120, SLC38A6, SOS2, RIMS2, CACNA1G, PANX2, CD209,
ORMDL1, PSMD1, OR13C9, ZNF217, ADRA2C, DHRS12, NUP155, LRP10, MSS51, AKT3, DSEL, DFFA, HLA-A, DNHD1, RBMX, CHMP7, NOD2, RECQL4, WDR46, LAMC3, LTBR, YARS2, FIBCD1, OTOP3, ARHGEF25,
OGDH, UBXN6, KCNS2, MMP25, PRORP, MYO18B, MAN2B1, UBE2T, PLCH2, CCDC142, DRC10, PKD2L2, MYL4, MAN1A1, PPIG, MICALL2, THBS2, THEM5, ZSCAN20, CD93, ZNF589, PHF7, GRIK5, RARB, MTMR10,
OR51E2, VPS13A, AFG3L2, JADE3, TNFSF9, RABEPK, VGLL4, ADAMTS19, ACTN4, LCE3E, RNPEPL1, ARFGEF3, ARHGAP29, POLE3, SLC10A6, SPTA1, DIMT1, KRT3, UQCRFS1, AHNAK, GSTO2, SCN2A, SPAG17, PPRC1, AGR3,
ZCCHC2, CACNA1D, KMT2D, MBNL3, KCTD10, THNSL1, CHORDC1, PHLDA2, SVOPL, CYLD, RAF1, BCKDK, PSAT1, BRD10, OR2V2, ICAM3, NFX1, KYAT3, DLEC1, RMND5B, HDLBP, CYP7B1, BMP8B, MAP1A, MAST4,
KIAA0586, SOX7, BLTP2, YIF1A, WASL, TECPR1, SEMA4D, PXDN, NEIL3, RAPGEF6, CTNNA2, SCAP, PIK3C2G, POLI, RPA2, GZF1, MIER2, EIF2A, ELP1, FXR1, DACT3, PPAT, STAP1, KANK1, COPG2,
BDKRB2, DLL1, NSG1, ENO3, DUSP16, TNS3, DPY19L1, EDNRA, PLEKHH2, FBN2, KRT12, KANK4, CMA1, EPM2A, OR5T2, HLF, GRIK4, ABHD3, NUTM2G, MIEF2, KSR2, SIK3, BMP2K, HSD11B1, MAP7D3,
LAT2, KRTAP9-4, CACNA2D3, SPTAN1, SYNPO2L, DCPS, RABGAP1, KDM4C, TTLL5, EPHB6, OR2L13, CLIP2, KDM7A, TAF3, GOLGA8H, ILF3, DNAI1, PDILT, TTLL10, ETFDH, PCGF1, LRRC3B, CUL1, VCP, MCOLN1,
USP38, MORN1, HOXA3, DDX12P, ARHGAP5, OSBP, ADGRG2, MYOM1, NUDT17, STIM2, USO1, BNIP3, COL16A1, MAGI1, OR5M3, HERC1, TGFBR3, ZNF609, NYNRIN, PLPPR4, BMAL1, KDM6B, DLC1, BARD1, IGSF11,
COL15A1, GLUL, ZNRF3, CAP1, EIF2AK1, NIPA1, RANBP3L, DLAT, MAGEA6, AHNAK2, SLC4A4, SCN5A, RECK, DNAJC9, HCAR1, PPP1R15B, UEVLD, OR4P4, CAPN7, TXLNB, MTOR, ZNF44, MYBPC2, LRP4, GET4,
PCBP1, PIK3R5, CIMIP4, VCAN, BEX2, NEXN, ZMIZ1, ZNF777, USP10, IQGAP3, MBOAT2, SLC49A3, EIF5B, CERCAM, ADAR, LRRC47, TTC29, CATSPER1, TRPS1, FOXD4, FBXL2, LTBP4, ZNF226, BSN, ADAMTS5,
H1-8, ASB11, MPHOSPH8, BLTP1, CLCN4, TSSK6, TRNT1, METTL14, MRPS6, CEP126, MMD2, RNASE8, GP2, TSHZ3, GPR179, PTPN14, PLEKHA6, BBS7, ZNHIT1, MYO3B, IKZF4, SETBP1, SSRP1, SULT1C3, ZNF788P,
CLEC10A, TRIM37, ZPR1, XYLT2, ARHGEF17, ZBBX, EPG5, ADGRA1, PTPN23, ATXN3L, COL13A1, AFMID, AKT1S1, L3MBTL1, ASL, EHMT1, SCUBE3, INSR, PVRIG, RPS6KB2, MRTFB, USP40, LYPLA2, ITPR2, CCDC112,
ETHE1, NBN, MNDA, YTHDF3, ZFHX4, TRIM9, CYGB, PWP2, ZNF423, CALHM1, WNK1, GSK3B, WDTC1, SPTBN2, NUPR1, CLDN14, WNK4, NSD1, USP35, DNMBP, THAP1, MYH2, EVX2, SLIT1, PHF19,
COMT, GRB14, CER1, FREM3, SMPD4, GABRB1, DVL2, MFHAS1, SYMPK, ZC3H13, CAPN2, ARVCF, TAS1R2, FBRS, WT1-AS, FBXW7, ZNF48, MYRIP, CDH1, SLC22A10, PLA2G2E, MSMO1, DDR2, COL6A6, SETD3,
GOT2, CHRM2, IL2RB, CHST9, PVR, RGL1, SF3B3, TRIO, ATAD2B, FRMD4A, PARD6A, MYO15A, TUBGCP4, UNC80, AMPD2, TBX18, PPEF2, PLXNA3, ETNPPL, PNMA8A, ZC3H4, SLC18A3, ANGPT2, TAF4, ELMO3,
KRTAP5-11, TRRAP, DNAH2, VRK1, LCP2, TSGA10, NFIX, ZNF496, PIWIL4, PTPN9, RPL11, LRRTM3, BRWD3, XIRP2, RORA, ZSCAN30, NEB, GAS7, EXOC6B, PRSS36, DCAF12L2, UPK3B, TSC1, IQCN, SEZ6L,
CLIP1, ZNF280D, NAT8, CXXC1, GABRE, QKI, DIDO1, LRCH4, ATP8B3, DMRT2, ZNF462, OTOP1, CARMIL2, TAS2R10, ZNF540, ZNF365, ACCS, LRCH2, UBN2, TINF2, FZD8, HELZ2, SERPINC1, SUN3, HUWE1,
RACGAP1, MMP24, FUBP1, C3, KALRN, FRMD1, ESRP1, MARF1, ARMC7, INHBB, ABCC11, DOP1B, TGFB3, JARID2, BTF3, FNDC3B, IL33R, SSBP3, GALNT17, CDKL5, RHOT1, PTPN7, ATP13A3, ZNF484, HOXA1,
GAB4, CACNA1A, MYT1L, ENDOG, OR2H2, MDGA2, TRIP10, MCM4, KDM2B, RAD54L2, CHPT1, H19, SPAG6, ENAM, PRPF38B, SMG1, POLD3, TMEM184B, HSPH1, SSTR2, PIGO, VCPIP1, RPGRIP1L, ATXN7L2, AMIGO2,
WBP4, GLT1D1, DDX31, TPCN1, R3HDM2, FMO3, REXO1, DAAM2, BIRC6, FHOD3, GARIN3, ADIPOR1, NID2, IL19, GZMH, MUC5AC, CIDEA, CENPBD1P, ARHGAP15, RHOBTB2, GPR37L1, RPL13, HDAC5, ZNF445, DDN,
PAX6, KRT83, MYL10, MC4R, PPOX, SOBP, RIMBP2, TRIM11, SEMA7A, MUC6, COL7A1, TXLNA, NFAT5, WDR70, PRAME, KHDRBS1, C2CD2, VTA1, LAPTM4A, OC90, TRMT9B, BPTF, NAB1, MYO5C, FOXI1,
MTUS2, PCYT1A, MAP3K7, PYCR1, SETD2, GSTA4, CHD2, ABCC8, HIC1, LDLRAP1, RUFY4, JMY, LRRC37A2, CACNB3, ARHGAP31, ABTB2, PKHD1L1, DTX1, SP6, GALNT5, WIZ, CRB1, SLCO1B1, MMAA, VASP,
KLKB1, GTPBP2, FAM50A, TRIB2, MYO1C, NINL, CHD9, ESCO1, ATP9B, SPG11, LOXL4, TUBE1, CNTNAP1, TDRD5, HCRTR1, FAT1, OPHN1, CAND2, CABIN1, TRIM5, SPATA1, NPHP1, KAT8, SCLT1, SLAIN2,
DENND4B, ZNF616, OPA3, NLRP14, LITAF, MAP2K7, ZFYVE16, ZNF324B, FOXP2, SLC26A7, ITGAD, UCHL3, BCAR1, SLC20A2, USP39, MROH2A, VIPR1, IRX5, EMP1, MCM2, WDR3, CHRNB1, TPTE2, ZNF852, FLG2,
ANKRD18B, CELSR1, RPAP1, NCF2, NTPCR, RANBP10, MARCO, C1R, FOXN1, HESX1, TLCD3A, SEM1, CARD17P, PRDM7, TCF7, ADAMTS16, MGA, CCDC27, TSPAN11, NACA, EXOSC7, LMBR1, SH3TC1, CFAP46, PCSK7,
CITED1, ESPL1, NOD1, DLG1, LENG9, RBM20, SRCAP, KLHL2, DOCK7, RPE, EIF4B, USPL1, LOXL2, WASF3, SBF1, B4GALNT4, LIN54, DNTTIP2, SORCS2, SLC16A10, ZNF700, EBF3, SPAG1, BRPF1, LRP12,
ZNF837, GOLPH3L, OTOGL, S1PR4, NECTIN4, AMOTL2, GCKR, CELSR2, OR7C1, MATN3, CES5A, BCAP29, TPM1, MSL2, DLG2, OR5D18, CCDC87, SEC31B, E2F7, POU6F1, DNAH10, UNC13D, ZDHHC23, ALDH1B1, PDE4DIP,
ADCY6, DZIP3, AXIN1, EP400, ASPNAT, LRRC8E, BRINP3, RBP7, ZNF749, FILIP1L, GABPA, EHD1, GPR50, TBX10, LRRK2, MANEAL, RBM26, PRKAR2B, CNN2, B3GNT6, ADGRA2, RFT1, ADAMTS2, RUBCN, NR2C2,
IRF2BP2, KLF3, ALDH3A1, N4BP2L2, AMER2, BRD9, LRRFIP1, LRP1B, ZNF276, F10, ABCA12, GYS1, MED24, GFUS, PCYOX1, FGD5, FUT2, RNASE9, H4C7, CCT8L2, HEATR5A, CADPS2, CRYBG1, DYTN, HIPK1,
MSLN, NCAM1, P2RY11, TMEM196, PCNX2, CLINT1, TAF9B, EFTUD2, SLC35B4, ORC5, ATE1, RETSAT, FMO4, KIF3C, MYL5, NFRKB, GPR146, TNFAIP3, CACNG2, RLN3, CEP68, NTN4, GDPD1, FBXO8, KRT75,
ASCC1, ZDHHC5, ZNF16, RFX5, RTKN2, ZNF367, LRP2, TPR, EYA1, DMBT1, CCDC85A, NMD3, RGS11, MPP1, PLEC, IKBKB, RBBP7, LARP7, FAH, SLC4A11, UNKL, INSL4, OSBPL1A, OR5K1, STAB2,
PTPRT, TRPM2, PTPDC1, PPAN-P2RY11, GRM1, GPR6, KCNK9, ENPP7, ASIC1, ANKRD31, ZNF197, CCAR2, PARP2, SULT6B1, FNIP1, NLGN2, OTOP2, TRAPPC10, KCNC1, EPB41L2, PLXND1, CD86, ATP12A, PRDM2, LIPE,
BBX, BRSK2, TP63, BRD1, ZNF574, LDLRAD3, CGB1, COL17A1, ORC6, KCNJ15, SPRY1, PLA2G3, ANAPC1, KMO, FAHD2B, SLC22A12, SLC61A1, TTC14, LTBP2, RASGEF1C, SCRIB, TOP2B, RASSF7, GPR153, CHD4,
DGKZ, C3AR1, CDC42BPA, GPR3, DNAH9, RASA3, TFAP2A, RGPD3, BAHD1, RPTN, MUC16, MAP4K3, PDE1C, SMARCA2, SLC39A11, DLG5, PHAX, PROX1, VDR, HRAS, PEX6, LRRC4, RHOA, DENND5A, AKAP1,
FGFR1, OR8J3, ATP10B, JAG1, PKP3, GLRA3, KCNS1, GATAD2A, MLX, FABP9, UBR5, DNAH17, ZFHX3, MFRP, FCGR1BP, SH3RF3, DDX39B, ZMYM1, ATP1A3, LILRB4, ELOC, VPS25, TMTC3, PIGQ, KDR,
OSR2, ASPA, PDE6B, TOR2A, MAD2L2, DUOX1, GOLGA3, UNC79, SPNS2, DEPDC5, EXOSC8, ALDH3A2, OR7E24, CCN1, FOXN2, STRBP, SGSM2, BCAT1, TTF2, SHANK3, MMUT, UGT1A8, EVPL, ERCC5, PRSS38,
PIMREG, HCN1, RILP, ELFN1, SNX25, IL11RA, GTF2I, CLSTN3, FAM227A, CDH24, ZNF236, BRF2, SNTB2, KMT2C, MUC4, MINPP1, CCR2, MCM5, TBKBP1, ERAP1, SENP5, PDZD8, L3MBTL3, UGCG, REV1,
CDH20, CD4, RYR3, CAST, SETD5, RASD2, ZNF479, MAL, EXOC3L1, TBXT, KANSL1, FNBP1L, MAP3K21, RGS22, GGA1, ZBTB33, TP53BP1, TBC1D31, AGT, AQP7, TMC2, LPCAT3, SNX1, KIAA1755, CEP170B,
OTUD3, TRIP13, SERPINH1, GCC2, PNISR, KLK4, NCAPH2, WBP2, ZFAND4, PRX, POLH, OR5AK2, ERAL1, KLF4, BAZ1B, SAMSN1, OR2W3, ASF1B, RPGR, FZD9, ZNF250, NLRP9, PTPRG, TOR3A, NR4A2,
SFRP2, TMEM205, DDX55, IQCC, UBTF, PIP5K1C, IGSF9, ANXA2, EP300, ZNF536, EZH1, INTS8, MYO16, MS4A5, PRSS55, DUS2, IFIT1, TCOF1, RFC2, OR2T2, SLC6A5, ZFHX2, MARCHF8, RCL1, PI4K2B,
NAALADL2, CHRD, FNIP2, LAIR1, TAOK1, CLPS, MRC2, FOXF2, IQSEC3, WDR81, MSH5, CBLN2, PAX1, DNAH11, CAMTA2, PDIA5, BUB1B, TMEM132D, CTRL, PFKFB4, NFKB2, CPSF1, TBC1D4, KBTBD6, OR2AE1,
RAD51AP2, ALOX5, ATP2B3, TRAF3, PIGP, PAH, PTPRB, TEPSIN, BSX, TIMM17B, SLC25A13, TTN, NPHS1, NAA15, SLC39A3, PTPN5, EPHA8, PNPLA6, ADCY2, GIPR, CLSPN, ITPRID1, UBAP1, ZFTRAF1, IRF3,
TUBB7P, DHRS1, ARMC8, DENND10, MAPKBP1, AGPAT4, CYB5R4, SULF2, EPAS1, MTMR9, SLC19A3, FLYWCH2, ABCC6, ANK2, CHIA, NFKB1, ADCY8, URGCP, SPDYE6, PEX16, PLXNB2, LRFN4, USP31, TMEFF2, TRIM16L,
KNTC1, CWF19L2, NTAN1, FBN1, COL19A1, GOT1, HLA-C, KBTBD7, SIRPB1, ECT2, ACAP1, RASAL3, CHM, PDCD10, SMTN, UPF2, SPO11, SCN3A, LGR4, MED1, DDX46, WBP1, SFT2D1, UNC13C, PHACTR3,
TMC8, PAN2, SETMAR, SIRT1, PCDHA4, HTR1A, CCDC175, EGFL7, PURA, DOK7, FXYD3, INHBC, IGDCC3, SLC4A9, RELN, PCDHA6, BCDIN3D, POM121, CADPS, TECTA, PCYT1B, MKLN1, TNFAIP8, ZFP3, TJP3,
KDM5C, USP22, OR2J3, GCLC

Gene set: IM-95
cell line derived from stomach (Cancer Cell Line Encyclopedia)
